Organism: Rattus norvegicus
Source: miEAA, GO Annotations indirect mature

microRNAs (4):
rno-miR-34a-5p, rno-miR-16-5p, rno-miR-1-3p, rno-miR-15b-5p

microRNA set: negative regulation of osteoblast proliferation (GO:0033689)
